# GOBP_HEPATIC_STELLATE_CELL_PROLIFERATION

Organism: Mus musculus
Source: MSigDB 2026.2.Mm, GO biological process

hepatic stellate cell proliferation

Members (7):
- Kcnn4 (potassium intermediate/small conductance calcium-activated channel, subfamily N, member 4)
- Socs1 (suppressor of cytokine signaling 1)
- Mrtfa (myocardin related transcription factor A)
- Dicer1 (dicer 1, ribonuclease type III)
- Ddr2 (discoidin domain receptor family, member 2)
- Myb (Myb proto-oncogene, transcription factor)
- Pdgfb (platelet derived growth factor subunit B)

Exact source: GO:1990922
